Gene set: NPY2R
Species: Homo sapiens
Database: Enrichr library BioPlex 2017
Set type: proteins that physically interact with the named protein or belong to its complex
Resource: http://bioplex.hms.harvard.edu/

Genes (52):
- ACAD10 (acyl-CoA dehydrogenase family member 10)
- ADCK1 (aarF domain containing kinase 1)
- ARFGEF1 (ARF guanine nucleotide exchange factor 1)
- ARFGEF3 (ARFGEF family member 3)
- ATM (ATM serine/threonine kinase)
- BTAF1 (B-TFIID TATA-box binding protein associated factor 1)
- CAND2 (cullin associated and neddylation dissociated 2 (putative))
- CIP2A (cellular inhibitor of PP2A)
- COG2 (component of oligomeric golgi complex 2)
- COG6 (component of oligomeric golgi complex 6)
- COQ5 (coenzyme Q5, methyltransferase)
- DMXL2 (Dmx like 2)
- ECPAS (Ecm29 proteasome adaptor and scaffold)
- EVI5L (ecotropic viral integration site 5 like)
- EXOC5 (exocyst complex component 5)
- EXOC6 (exocyst complex component 6)
- FANCA (FA complementation group A)
- FASTKD1 (FASTK mitochondrial RNA regulator 1)
- FASTKD3 (FASTK mitochondrial RNA regulator 3)
- FASTKD5 (FASTK mitochondrial RNA regulator 5)
- FDXR (ferredoxin reductase)
- FLT4 (fms related receptor tyrosine kinase 4)
- GBF1 (golgi brefeldin A resistant guanine nucleotide exchange factor 1)
- GCN1 (GCN1 activator of EIF2AK4)
- GPD2 (glycerol-3-phosphate dehydrogenase 2)
- HTT (huntingtin)
- INTS1 (integrator complex subunit 1)
- INTS5 (integrator complex subunit 5)
- IPO13 (importin 13)
- LTN1 (listerin E3 ubiquitin protein ligase 1)
- MMS22L (MMS22 like, DNA repair protein)
- MTFR2 (mitochondrial fission regulator 2)
- MTOR (mechanistic target of rapamycin kinase)
- MZT2B (mitotic spindle organizing protein 2B)
- NOCT (nocturnin)
- NT5C1A (5'-nucleotidase, cytosolic IA)
- OPA1 (OPA1 mitochondrial dynamin like GTPase)
- ORMDL2 (ORMDL sphingolipid biosynthesis regulator 2)
- PAM16 (presequence translocase associated motor 16)
- PI4KA (phosphatidylinositol 4-kinase alpha)
- PRAME (PRAME nuclear receptor transcriptional regulator)
- RARS2 (arginyl-tRNA synthetase 2, mitochondrial)
- RTL8C (retrotransposon Gag like 8C)
- RUSF1 (RUS family member 1)
- SIMC1 (SUMO interacting motifs containing 1)
- SLC25A17 (solute carrier family 25 member 17)
- SLC35F1 (solute carrier family 35 member F1)
- TELO2 (telomere maintenance 2)
- TRAPPC5 (trafficking protein particle complex subunit 5)
- TTK (TTK protein kinase)
- TUBGCP2 (tubulin gamma complex component 2)
- XPO6 (exportin 6)
